Organism: Homo sapiens
Source: miEAA, miRWalk GO mature

microRNAs (18):
hsa-let-7b-5p hsa-miR-10a-5p hsa-miR-124-3p hsa-miR-1301-3p hsa-miR-133b hsa-miR-16-5p hsa-miR-17-5p hsa-miR-181b-5p hsa-miR-193b-3p hsa-miR-200a-3p hsa-miR-26b-5p hsa-miR-296-3p hsa-miR-335-5p hsa-miR-346 hsa-miR-375-3p hsa-miR-424-5p hsa-miR-630 hsa-miR-744-5p

microRNA set: GO0048339 paraxial mesoderm development
